Organism: Homo sapiens
Source: ChEA3, Enrichr query co-occurrence library
Content: the 300 genes that most often appear with the factor in gene lists submitted for enrichment analysis

Co-occurring genes (299):
ZNF43, ZNF253, ZNF91, ZNF493, ZNF737, ZNF626, ZNF93, ZNF528, NCOA3, EGR1, ZNF83, ZNF85, ZNF708, ZNF486, ZNF117, ZNF682, ZNF439, PXDN, ZNF675, ZNF254, ZNF429, ZNF681, ZNF107, ZNF680, ZNF100,
AURKB, LRIG1, HOOK2, ZNF431, ZNF141, ZNF430, ZNF829, ZNF606, ZNF568, ZNF585B, ZNF320, ZNF300, ZNF738, ZNF529, ZNF273, ZNF880, ZNF780B, ZSCAN18, TCF7L2, ZNF135, ZNF260, ZNF700, ZNF844, SATB1, ZNF84,
PDPK1, FGFR1, PTP4A3, LCOR, ZNF248, ZNF701, ZNF577, PIK3R1, ZNF14, ZNF736, FOS, ZNF608, ZNF793, ZNF440, FOXP1, ZFP30, ZNF610, BAZ2B, PIGU, ZNF292, MAML2, PCDHB16, ZBTB20, PDE4D, ZNF347,
HOOK1, CADPS2, ZFP14, SMIM29, ZNF667, ZNF345, COLEC11, ZFP28, ATRX, ZNF566, HHAT, ZNF615, ZNF471, ZNF441, ZNF808, ATP8A1, MX1, BCL2, KLHL24, ZNF329, FZD9, SETBP1, ZNF772, ZNF571, ZNF814,
CREBRF, KLF12, ZNF90, ZNF600, BRWD1, ADD3, PDE4B, ATM, ZNF44, MGAT4A, TXNIP, RORA, ARHGAP42, ZNF138, ZNF136, AFF3, ZNF432, SERPINB8, MELTF, CCND2, ARID5B, ANKRD44, PBX1, ANKRD12, ZEB1,
ZNF302, ZNF268, IRS2, AHNAK, NFIB, CDK6, SESN3, DPYSL2, ZNF420, ZNF585A, ZNF594, ZNF649, ZNF841, CD44, DST, CHD6, PLCB1, SYNE1, BCL11A, CEMIP2, MYEF2, CREBZF, ZMAT1, ANKRD36, METAP2,
ZNF266, TMT1A, SGK3, PDE4DIP, TRPS1, TP53INP1, RESF1, ZNF92, ZNF257, ITM2C, GPNMB, TNIK, SYT11, NKTR, ZNF10, ZNF140, ZNF350, ZNF813, HNRNPU, DMTF1, ZNF160, ZNF677, ABCA1, PCDHGA5, NFAT5,
ZNF573, JUN, AUTS2, CHEK2, MYO5C, ZNF280D, ZNF154, CFLAR, BACH2, N4BP2L2, BHLHE40, SSBP2, IL6ST, RNF125, MALAT1, MDM4, ZIK1, ZFP3, CD74, ZNF382, RIPOR2, CHD9, OGT, LYST, ARRDC3,
VCAN, ALCAM, SORBS1, ZNF33B, ZNF75A, ZNF559, ZNF404, PRKCSH, MEST, ZNF605, ZEB2, GBP2, TGFBR3, SYTL2, NR3C2, EFNB2, SLFN5, ZNF227, ZNF354C, RALGPS2, NBEA, FRY, UTRN, PGF, CELSR1,
SELENOP, ZNF714, ZNF567, CCN2, EFNA2, MECOM, MAN1C1, SLC2A3, ZNF709, ZNF256, ZNF836, DDR2, IKZF2, PAG1, PNISR, NUCB2, SORL1, GNPDA1, COCH, ID4, ZNF678, FNBP1L, CREB5, LMO7, FMN1,
ZBTB10, RIGI, ZNF426, IFI44L, NR4A2, VAV3, NFIA, ANK3, CYFIP2, DUSP12, ZNF468, SAMD9, FN1, HECA, IFI44, PLAG1, ITPR2, DUSP4, VPS13C, DMD, ZNF711, SOX4, MBNL2, MYO10, SENP7,
SOS1, ZNF331, ZNF611, SYNE2, CELF2, ZC3H6, PDE7A, HPGD, JMJD1C, LUC7L3, NRIP1, ZNF542P, ZNF518A, SYNE3, DPP4, THBS1, USP53, PKN1, SOCS2, ABCA5, RHOB, ZNF544, RABGAP1L, TET2

Transcription factor: ZNF506 (zinc finger protein 506)
